bis(monoacylglycero)phosphate synthase activity
Mus musculus, Gene Ontology annotations

Catalysis of the reaction: 2 3-acyl-sn-glycero-1-phospho-(1'-sn-glycerol) = 3-acyl-sn-glycero-1-phospho-(3'-acyl-1'-sn-glycerol) + sn-glycero-1-phospho-(1'-sn-glycerol).

Identifier: GO:0160121
Parent terms: is a acyltransferase activity, transferring groups other than amino-acyl groups
Aspect: molecular function
Evidence codes: IEA electronic annotation; ISO sequence orthology; ISS sequence or structural similarity

Genes annotated directly (1):
- Cln5 (ceroid-lipofuscinosis, neuronal 5): enables, ISS; IEA; ISO
